Organism: Gallus gallus
Source: Gene Ontology annotations
Aspect: biological process
Evidence codes: IBA biological aspect of ancestor; IEA electronic annotation

Genes annotated directly (2):
- CAV3 (caveolin 3): involved in, IBA; IEA
- GRIN1 (glutamate ionotropic receptor NMDA type subunit 1): involved in, IBA; IEA

Genes annotated directly: involved in, IBA (7):
- POPDC2 (popeye domain containing 2)
- KCNH5 (potassium voltage-gated channel subfamily H member 5)
- KCNH1 (potassium voltage-gated channel subfamily H member 1)
- PIEZO2 (piezo type mechanosensitive ion channel component 2)
- KCNH8 (potassium voltage-gated channel subfamily H member 8)
- BVES (blood vessel epicardial substance)
- CHRNA7 (cholinergic receptor nicotinic alpha 7 subunit)

Genes annotated directly: involved in, IEA (24):
- ACTN2 (actinin alpha 2)
- CACNA1F (calcium voltage-gated channel subunit alpha1 F)
- CACNA1G (calcium voltage-gated channel subunit alpha1 G)
- CACNA1H (calcium voltage-gated channel subunit alpha1 H)
- CHRNA1 (cholinergic receptor nicotinic alpha 1 subunit)
- DLG1 (discs large MAGUK scaffold protein 1)
- GRM1 (glutamate metabotropic receptor 1)
- HCN1 (hyperpolarization activated cyclic nucleotide gated potassium channel 1)
- HCN2 (hyperpolarization activated cyclic nucleotide gated potassium and sodium channel 2)
- HCN4 (hyperpolarization activated cyclic nucleotide gated potassium channel 4)
- KCNA1 (potassium voltage-gated channel subfamily A member 1)
- KCNE1 (potassium voltage-gated channel subfamily E regulatory subunit 1)
- KCNH2 (potassium voltage-gated channel subfamily H member 2)
- KCNJ11 (potassium inwardly rectifying channel subfamily J member 11)
- KCNJ13 (Potassium inwardly rectifying channel subfamily J member 13)
- KCNK16 (potassium two pore domain channel subfamily K member 16)
- KCNMA1 (potassium calcium-activated channel subfamily M alpha 1)
- KCNQ1 (potassium voltage-gated channel subfamily Q member 1)
- KIF5B (kinesin family member 5B)
- LOC107050229 (glucosylceramidase-like)
- LRRK2 (leucine rich repeat kinase 2)
- NALCN (sodium leak channel, non-selective)
- NEDD4 (NEDD4 E3 ubiquitin protein ligase)
- SLC39A8 (solute carrier family 39 member 8)

Further genes annotated to more specific terms (192):
A0A8V0X7R9, A0A8V0YDX3, A0A8V0YXB0, A0A8V1A1B4, AKAP6, AKAP9, ALB, ANK2, ANO6, APP, ARL6IP5, ASIC5, ATP1A1, ATP1B1, ATP1B3, ATP2A2, BAK1, BCL2, BCL2L1, BCO2, BEGAIN, BNIP3, CACNA1B, CACNA1C, CACNA1D,
CACNA1S, CACNA2D1, CACNB2, CALM1, CASQ2, CASR, CAV1, CBLN1, CD36, CFTR, CHRNA10, CHRNA2, CHRNA3, CHRNA4, CHRNA5, CHRNA6, CHRNA8, CHRNA9, CHRNB1, CHRNB2, CHRNB3, CHRNB4, CHRND, CHRNG, CNTNAP1,
CTNNA3, CUX2, DMD, DSG2, DSP, FGF12, FGF13, FHL1, FMR1, GABRA1, GABRA3, GABRA4, GABRA5, GABRA6, GABRB3, GABRD, GABRE, GABRG1, GABRG2, GABRR1, GJA5, GLRA1, GLRA2, GLRA3, GLRB,
GNA14, GPD1L, GRIA1, GRIA2, GRIA4, GRID2, GRIK1, GRIK3, GRIK4, GRIN2B, GRIN2C, GRIN3A, GRIN3B, GRM5, HCN3, HTR3A, INSYN1, INSYN2A, JUP, KBP, KCNA10, KCNA3, KCNA6, KCNB1, KCNB2,
KCNC1, KCNC2, KCNC4, KCND2, KCNE2, KCNE3, KCNE4, KCNE5, KCNF1, KCNG1, KCNG2, KCNG3, KCNG4, KCNH6, KCNIP2, KCNJ2, KCNJ5, KCNJ8, KCNK13, KCNK3, KCNK7, KCNK9, KCNMB1, KCNMB2, KCNMB4,
KCNQ2, KCNS1, KCNS2, KCNS3, KCNT1, KCNV2, KCTD7, LOC107055327, LOC395944, MFN1, MLLT11, MTOR, MUL1, MYOC, NOS1, NPR2, NPS, NPY2R, OPRD1, P2RX1, P2RX2, P2RX3, P2RX4, P2RX5, P2RX6,
P2RX7, PARK2, PARK7, PID1, PINK1, PKP2, PPA2, PRDX3, PRELID1, PTPN3, RELN, RGS7, RGS7BP, RNF122, RYR2, SCN11A, SCN1A, SCN3A, SCN4A, SCN4B, SCN5A, SCN8A, SCN9A, SLC24A4, SLC26A3,
SLC4A11, SLC4A3, SLC8B1, SLMAP, SNTA1, SRC, STOX1, STX1A, TMEM161B, TPCN3, TRDN, TRPC4, TUSC2, UNC80, VPS54, YWHAE, YWHAH

GO term: regulation of membrane potential
Any process that modulates the establishment or extent of a membrane potential, the electric potential existing across any membrane arising from charges in the membrane itself and from the charges present in the media on either side of the membrane.
Identifier: GO:0042391
Parent terms: is a regulation of biological quality
Child terms with annotated genes: action potential (72); regulation of membrane depolarization (18); negative regulation of membrane potential (4); positive regulation of membrane potential (2); regulation of mitochondrial membrane potential (24); membrane depolarization (37); regulation of resting membrane potential (3); regulation of postsynaptic membrane potential (63); membrane hyperpolarization (3); regulation of membrane repolarization (21); membrane repolarization (21); regulation of cardiac muscle cell membrane potential (4); modulation of excitatory postsynaptic potential (7); regulation of action potential (31); regulation of presynaptic membrane potential (12)
